GO term: glucocorticoid biosynthetic process
Species: Gallus gallus
Database: Gene Ontology annotations
Description: The chemical reactions and pathways resulting in the formation of glucocorticoids, hormonal C21 corticosteroids synthesized from cholesterol.
Identifier: GO:0006704
Synonyms: glucocorticoid anabolism; glucocorticoid biosynthesis; glucocorticoid formation; glucocorticoid synthesis
Parent terms: is a glucocorticoid metabolic process; is a steroid hormone biosynthetic process
Child terms with annotated genes: cortisol biosynthetic process (3)
Aspect: biological process
Evidence codes: IBA biological aspect of ancestor; IEA electronic annotation; ISS sequence or structural similarity

Genes annotated directly (1):
- STAR (steroidogenic acute regulatory protein): involved in, IEA; ISS

Genes annotated directly: involved in, IBA (5):
CYP11A1, CYP21A1, CYP24A1, CYP27A1, CYP27C1

Further genes annotated to more specific terms (2):
CACNA1H CYP17A1
